Organism: Homo sapiens
Source: ChEA3 tissue library, adipose
Content: genes co-expressed with the factor in samples of this tissue

Co-expressed genes (300):
NCS1, PDIA6, ELOVL4, IKBIP, CALR, TPBG, PLIN3, C8orf88, STT3A, CALU, SLC35F2, TLCD3A, SSR3, SMS, DEPDC7, COPB1, PANX1, LRRC59, HSPA13, RAN, TXNDC5, CKAP4, LMAN1, FRMD6, POPDC3,
ARSJ, LRRC42, YIPF5, RAI14, EVA1A, ITGA5, P4HA2, UCK2, SPDL1, P4HA1, KCTD17, NUDCD1, TARS1, METAP1, BAG2, HS3ST3A1, CCNE1, PARPBP, GSTO1, TPM4, WDHD1, NUDT11, SEC61A1, GPRIN1, ZWILCH,
NT5E, FLNC, RIN1, MINPP1, C12orf75, NIBAN2, DBF4, TNFRSF12A, UTP18, AHRR, NIPA2, CDK7, TUSC3, PGAM1, RAB34, PDLIM4, TWSG1, EPRS1, SEC24D, PDIA3, SGTB, NIP7, SSX2IP, CLDN11, JPT1,
DCAF13, ZFP69B, PFKP, COPB2, MYDGF, DDAH1, FANCB, MANF, MMP14, CLDN12, TOMM34, FOXL1, PDIA4, STT3B, EXT2, DPY19L1, PTDSS1, OSBPL3, MINAR1, IPO7, HIF1A, FKBP10, NUFIP1, TPI1, LRP12,
ERCC2, BEND6, ARFGAP3, RELL2, SYNJ2, KIF18A, SOCS5, GAPDH, TMEM263, PPAT, SNX24, RAB23, UBE2Z, CCDC74A, MTHFD2, ARSI, GARS1, MAPK6, SERPINB8, SH2D5, RARS1, LRRC8E, P4HB, PRKCA, BASP1,
DDOST, YWHAQ, VEGFC, TMED7, NSF, CCT2, JAM3, PMAIP1, SLC1A1, SLC35B2, FN1, FOSL1, FAF2, CDCA4, SCRN1, PRMT6, CANT1, ADAM10, CLIC4, ARMCX2, HMGA2, INTS13, BCAT1, RPSAP52, TWF1,
CCIN, ALDH18A1, SAMD15, FAS, ZNF239, CCT6A, CHD1L, FIBCD1, TUBB3, RAB32, POGLUT2, SRPK1, CEND1, IL12A, STEAP1B, UGDH, RAD51, AGPAT5, RND3, SET, MND1, CKS2, TPST1, C4orf46, RPN1,
NPM1, ULBP2, KDELR2, THAP10, TMEM200A, KIF3C, VEPH1, SACK1G, CIP2A, ADAM9, GPX7, RALGPS2, PDIA5, NRAS, LMNB2, NPM3, IGF2BP2, KCNK2, OSTC, FAP, STK17A, VASN, GPX8, SLC7A1, COPG1,
ADAMTS6, WDR1, MCFD2, TOR1A, MAP1A, GBA1, APCDD1L, RAB3B, EXT1, LIMK1, INSYN2B, UTP25, FJX1, PI4K2B, TEX30, HK1, HMGB3, FAM114A1, SLC16A3, TSR1, SHMT2, NIPSNAP1, CHEK1, RBBP8, CBARP,
GTF2F2, NAB2, PAQR3, TSPAN5, BDKRB1, C8orf48, MEAK7, BRSK1, HYCC1, SKA3, ARF4, FEZ1, HMGA1, IARS1, CDC25A, RGS7, SH3BP4, OXCT2, ALYREF, TMTC3, OAT, ARHGAP11A, CAPZA1, SERPINH1, FUCA2,
TXN, MELK, KPNA2, HAS2, TRAM2, PIGK, PCDHGB5, CA12, GLTP, NRG1, EMP3, MYO1B, QPCT, RCN3, S100A16, PHLDA1, CCDC74B, NEIL3, ABCE1, SOCS6, DNAAF2, SPCS3, PLEK2, SMIM13, FSCN1,
FBXO5, MTHFD1L, LRRC8D, SPHK1, TMEM171, MAD2L1, MYOF, CENPS, TBL2, CENPW, SRP72, SHLD3, CARNMT1, ATP8B2, EME1, PCDHGA11, GTF3C4, POP1, P3H3, KCTD5, CCDC138, PTK7, PSMD2, MRGBP, CTPS1

Transcription factor: MSANTD3 (Myb/SANT DNA binding domain containing 3)
